Organism: Drosophila melanogaster
Source: Alliance of Genome Resources curated wild-type expression

Genes expressed here (1):
- CCAP (Crustacean cardioactive peptide): (third instar larval stage, in situ reporter) PMID:23914156; (P-stage, in situ reporter) PMID:23914156

Structure: larval prothoracic CCAP neuron
Larval neuron that expresses CCAP (Crustacean cardioactive peptide) (FBgn0039007) and whose soma is located in the prothoracic neuromere. There is one of these cells per hemineuromere (Santos et al., 2007). The primary neurite extends to the midline and arborizes dorsally between the DM and VM fascicles, up to the segment borders. It then projects ventrolaterally in the contralateral neuropil and branches in a T-shape at the VL fascicle: a long posterior branch follows the VL fascicle until its posterior end and then bend medially; a shorter anterior branch follows the VL fascicle until its anterior end at the border between the subesophageal ganglion and brain, and then bends medially forming small arborizations.
Identifier: FBbt:00111328
Synonyms: larval CCAP T1 thoracic neuron
Parent terms: is a prothoracic neuron; is a larval thoracic CCAP neuron; part of larval central nervous system
